Phenotype: granulocyte monocyte progenitor cell
Species: Danio rerio
Database: ZFIN single-gene phenotypes, by affected structure or process
Description: A progenitor cell committed to the granulocyte and monocyte lineages.
Identifier: ZFA:0009251
Synonyms: colony forming unit granulocyte macrophage; GMP; granulocyte-macrophage progenitor
Parent terms: is a anatomical entity; is a hematopoietic cell
Aspect: zebrafish anatomy

Genes whose perturbation gives this phenotype (3):
- adtrp1 (androgen dependent TFPI regulating protein 1): (decreased amount) WT + MO1-adtrp1 ZDB-PUB-170908-11
- aggf1 (angiogenic factor with G-patch and FHA domains 1): (decreased amount) WT + MO1-aggf1 ZDB-PUB-170908-11
- mfap4.2 (microfibril associated protein 4, tandem duplicate 2): (decreased amount) mfap4.2<imb5/imb5> ZDB-PUB-200719-10
